# AGUGCCU

Organism: Homo sapiens
Source: miEAA, miRBase Seed family mature

microRNAs (3):
hsa-miR-33b-3p, hsa-miR-515-3p, hsa-miR-519e-3p
